Organism: Candida albicans SC5314
Source: Gene Ontology annotations
Aspect: cellular component
Evidence codes: IEA electronic annotation

Genes annotated directly (3):
- NUP84 (Nup84p): located in, IEA
- CAALFM_C205220CA (uncharacterized protein): located in, IEA
- CAALFM_C503550WA (nucleoporin): located in, IEA

GO term: mitotic nuclear bridge midzone membrane domain
A nuclear membrane part at the midzone of the mitotic nuclear bridge. The midzone forms a bulge that is enriched in nuclear pores that lack baskets.
Identifier: GO:0140599
Parent terms: is a cellular anatomical structure; part of mitotic nuclear bridge midzone
